microRNA set: ncRNA processing (GO:0034470)
Species: Mus musculus
Database: miEAA, GO Annotations indirect mature

microRNAs (2):
mmu-miR-1949, mmu-miR-875-5p
